Gene list: ceramide transfer activity
Species: Homo sapiens
Database: Harmonizome dataset GO Molecular Function Annotations 2025
Link: http://amigo.geneontology.org/amigo/term/GO:0120017
Set type: molecular function
Association: gene-molecular function associations from curated gene annotations
Measurement: association by literature curation

Genes (7):
- CERT1 (ceramide transporter 1)
- CPTP (ceramide-1-phosphate transfer protein)
- GLTP (glycolipid transfer protein)
- GLTPD2 (glycolipid transfer protein domain containing 2)
- MTTP (microsomal triglyceride transfer protein)
- PLEKHA8 (pleckstrin homology domain containing A8)
- PLTP (phospholipid transfer protein)
